# spermatogenic failure 17

Organism: Rattus norvegicus
Source: Rat Genome Database disease ontology annotations
Evidence codes: ISO sequence orthology

A spermatogenic failure that is characterized by autosomal recessive inheritance of oocyte activation failure following intracytoplasmic sperm injection that has material basis in mutation in the PLCZ1 gene on chromosome 12p12.

Genes annotated directly (1):
- Plcz1 (phospholipase C, zeta 1): ISO from OMIM

Identifier: DOID:0070174
Synonyms: male infertility due to oocyte activation failure; PLCZ1-RELATED CONDITION; SPGF17
Parent terms: is a autosomal recessive disease; is a spermatogenic failure
